NEURODEVELOPMENTAL DISORDER WITH VARIABLE FAMILIAL HYPERCHOLANEMIA
Rattus norvegicus, Rat Genome Database disease ontology annotations

This disease is an autosomal recessive disorder characterized by global developmental delay with motor and speech delay and impaired intellectual development.

Identifier: DOID:9009269
Synonyms: NEDFHCA
Parent terms: is a Neurodevelopmental Disorders
Evidence codes: ISO sequence orthology

Genes annotated directly (1):
- Wdr83os (WD repeat domain 83 opposite strand): ISO from OMIM
